encephalopathy due to defective mitochondrial and peroxisomal fission 1
Xenopus laevis, Alliance of Genome Resources disease annotations

A syndrome that has material basis in heterozygous mutation in the DNM1L gene, and is characterized by delayed psychomotor development and has symptom hypotonia that may lead to death in childhood.

Identifier: DOID:0070347
Synonyms: DNM1L-RELATED MITOCHONDRIAL DISORDERS; EMPF; EMPF1; ENCEPHALOPATHY, LETHAL, DUE TO DEFECTIVE MITOCHONDRIAL PEROXISOMAL FISSION 1; lethal encephalopathy due to defective mitochondrial and peroxisomal fission; lethal encephalopathy due to defective mitochondrial and peroxisomal fission 1
Parent terms: is a syndrome; is a Encephalopathy due to Defective Mitochondrial and Peroxisomal Fission
Evidence codes: IEA electronic annotation

Associated genes (2):
- dnm1l.L (dynamin 1-like L homeolog): implicated via orthology, IEA based on DNM1L (Hsa)
- dnm1l.S (dynamin 1-like S homeolog): implicated via orthology, IEA based on DNM1L (Hsa)
